Gene set: Pancreas-plasma cell
Species: Homo sapiens
Database: Harmonizome dataset Tabula Sapiens Gene-Cell Associations
Description: plasma cell from pancreas associated with CL_0000786 (Tabula Sapiens)
Set type: cell type
Association: gene-cell type associations by differential expression of gene across cell types
Measurement: gene expression by RNA-seq

Genes (100):
JSRP1, DERL3, SPAG4, JCHAIN, TNFRSF17, FKBP11, AMPD1, MEI1, LCN8, SSR4, CREB3L2, GLCCI1, IGLL5, SLAMF7, WNT10A, KCNK12, MZB1, CFAP54, ZNF215, NUGGC, SDF2L1, TNFRSF18, ADGRG5, BMP8A, FKBP2,
SEC11C, UBE2J1, CRELD2, CPNE5, PRDX4, CIB3, TXNDC15, ACTL10, TBCEL, PIM2, HSH2D, KRTCAP2, SEL1L3, KNTC1, SPCS1, IL2RG, ALG5, SLC17A9, CLPTM1L, SPCS2, BMP8B, FCRL5, TXNDC11, IFNAR2, ERLEC1,
CCSAP, CASP10, KCNN3, ITM2C, SLC38A5, HERPUD1, CD38, SPCS3, CYBA, FBXW7, TAS1R3, MANF, GPR15, PKHD1L1, RRBP1, PRDM1, QPCTL, POU2AF1, HLA-DOB, SIL1, TAPBPL, CRYBA4, TRAM2, GPRC5D, DNAJC1,
SLC1A4, RABAC1, SSR3, MC4R, IGFLR1, TMEM208, CNPY2, IRF4, BEX5, B4GALT7, PRDM12, PIF1, ICAM3, ISG20, TXNDC5, SDC1, PDIA4, ATAD3C, FAM174A, LAX1, CTSW, LY96, PNOC, VOPP1, BMF
